Gene list: IMP
Species: Homo sapiens
Database: Harmonizome dataset MW Enzyme Metabolite Associations
Link: https://www.kegg.jp/entry/C00130
Set type: metabolite
Association: protein-metabolite associations from low-throughput or high-throughput metabolomics studies
Measurement: association by data aggregation

Genes (15):
ADSS1 ADSS2 AMPD1 AMPD2 AMPD3 ATIC CANT1 ENTPD5 ENTPD8 GMPR GMPR2 HPRT1 ITPA NT5C1B-RDH14 NUDT16
